# increased dendritic spine length

Organism: Mus musculus
Source: Mouse Genome Informatics, Mammalian Phenotype annotations of single-gene genotypes

increase in the distance from the base to head of a dendritic spine

Genes whose perturbation gives this phenotype (8):
- Trap1 (TNF receptor-associated protein 1): Trap1<em1Iimcb>/Trap1<em1Iimcb> PMID:39333440; Trap1<em1Iimcb>/Trap1<+> PMID:39333440
- Foxo6 (forkhead box O6): Foxo6<tm1Abru>/Foxo6<tm1Abru> PMID:23222102
- Nexmif (neurite extension and migration factor): Nexmif<tm1(KOMP)Wtsi>/Y PMID:31704787
- Smc3 (structural maintenance of chromosomes 3): Smc3<tm1.2Toshi>/Smc3<+> PMID:28408410
- Hivep2 (human immunodeficiency virus type I enhancer binding protein 2): Hivep2<tm1Sis>/Hivep2<tm1Sis> PMID:29233179
- Vrk3 (vaccinia related kinase 3): Vrk3<Gt(YTA189)Byg>/Vrk3<Gt(YTA189)Byg> PMID:28899869
- Lrrtm1 (leucine rich repeat transmembrane neuronal 1): Lrrtm1<tm1.1Jaru>/Lrrtm1<tm1.1Jaru> PMID:21818371
- Rock2 (Rho-associated coiled-coil containing protein kinase 2): Rock2<tm1Zpj>/Rock2<tm1Zpj> PMID:18718479

Identifier: MP:0020510
Parent terms: is a abnormal dendritic spine length
